Gene set: transverse filament
Species: Homo sapiens
Database: Harmonizome dataset COMPARTMENTS Text-mining Protein Localization Evidence Scores
Description: A structural unit of the synaptonemal complex that spans the regions between the lateral elements and connects them. (Gene Ontology, GO_0000802)
Set type: cellular component
Association: protein-cellular component associations from automated text-mining of biomedical literature
Measurement: association by text-mining

Genes (22):
SYCP1, FUT3, SYCE2, SYCP3, TEX12, SYCP2, SYCE1, MSH4, MLH1, TRIP13, HORMAD1, MLH3, MSH5, HFM1, STAG3, NEB, SYNM, TPO, RAD51, TTN, RAD50, MRE11
